Organism: Homo sapiens
Source: Enrichr library Pfam Domains 2019
Set type: genes whose proteins contain a domain or belong to a family
Resource: https://pfam.xfam.org/

Genes (9):
TMED1 TMED10 TMED2 TMED3 TMED4 TMED5 TMED6 TMED7 TMED9

Gene set: EMP24 GP25L
